Organism: Caenorhabditis elegans
Source: WormEnrichr library PPI Hubs BioGRID 2018
Set type: interaction partners of the named gene

Genes (15):
- rsp-8 (RNA-binding protein;RRM domain-containing protein)
- mis-12 (uncharacterized protein)
- vit-2 (Vitellogenin-2)
- unc-43 (Calcium/calmodulin-dependent protein kinase II association-domain domain-containing protein;Calcium/calmodulin-dependent protein kinase type II)
- hcp-4 (HoloCentric chromosome binding Protein)
- pbs-6 (Proteasome subunit beta type-1)
- kbp-2 (Mediator of RNA polymerase II transcription subunit 21)
- epn-1 (ENTH domain-containing protein)
- ndc-80 (Kinetochore protein ndc-80)
- him-10 (Kinetochore protein Nuf2 homolog)
- kbp-4 (KNL (kinetochore null) Binding Protein)
- kbp-3 (Kinetochore-binding protein 3)
- knl-3 (Kinetochore NuLl)
- pud-3 (Up-regulated in Daf-2 domain-containing protein)
- kbp-5 (KNL (kinetochore null) Binding Protein)

Gene set: knl-1
